Organism: Homo sapiens
Source: DisGeNET, all sources
Class: Neoplastic Process

Score 0.1 to 0.3 (32):
AHR, ARNT, ATM, CDH1, CYP1B1, FANCA, GPR37, MTAP, MX2, NFIC, OCA2, TYR, PLA2G6, GPRC5A, HDAC4, SYNE2, WDPCP, CDKAL1, TASOR2, FTO, STN1, CLPTM1L, DOCK8, PIGU, PPARGC1B,
TTC7B, RMDN2, C11orf65, CYP1B1-AS1, FMN1, LINC-PINT, LINC01505

Disease: Malignant melanoma of skin of upper limb
UMLS: C0153535
